# Oligodendrocytes, Cerebella

Organism: Mus musculus
Source: singleCellBase
Tissue: Cerebella

Markers, PMID 30220501 (2):
Olig1, Sox10

Papers: A Single-Cell Transcriptional Atlas of the Developing Murine Cerebellum
